autosomal recessive intellectual developmental disorder 47
Rattus norvegicus, Rat Genome Database disease ontology annotations

An autosomal recessive intellectual developmental disorder that has material basis in homozygous mutation in the FMN2 gene on chromosome 1q43.

Identifier: DOID:0081211
Synonyms: INTELLECTUAL DISABILITY, AUTOSOMAL RECESSIVE 47; Mental Retardation, Autosomal Recessive 47; MRT47
Parent terms: is a autosomal recessive intellectual developmental disorder
Evidence codes: ISO sequence orthology

Genes annotated directly (1):
- Fmn2 (formin 2): ISO from OMIM; ISO from ClinVar PMID:25480035
